Organism: Homo sapiens
Source: ChEA3 tissue library, other lower GI
Content: genes co-expressed with the factor in samples of this tissue

Co-expressed genes (300):
EIF3F, CDK4, TAB1, MACROH2A2, RNF5, F10, LRP3, NOC2L, PRKACA, RASL12, TNFSF12, CNTFR, GALNT17, AHDC1, STX5, PRCC, OSBPL5, MFAP2, APEX1, SH3GL1, PCDHGC3, TSPAN9, PTN, CNP, TMEM35B,
ZNF358, CBX6, OAF, CCDC8, FXYD6, B3GALT6, ZNF703, RAB34, AP2A1, NXN, RACK1, SIGMAR1, RTL8C, TAX1BP3, SNHG32, STMN3, MXD4, EIF3FP1, FBXO17, AAR2, MAGED2, HYI, WDR46, KEAP1, FAH,
TGFB1I1, PPP5C, B4GAT1, SGSH, COL23A1, P3H3, RPL10A, NKAIN3, ATP1B2, CCDC28B, RTN4R, EBF4, NDN, DCTN2, VPS16, THG1L, EIF3H, AIP, ECM1, PTMS, NT5DC2, EFEMP2, RPL5, FAM53B, PLD3,
PRDX2, PAGE4, TSEN34, ZNF511, KLK1, CDIP1, STARD3, SOX12, NRM, CMTM3, UROD, OXA1L, LRPAP1, PTH1R, NELFB, SNX17, PEX14, NUDT2, KLHL22, BOK, TP53, EMP3, FGD1, FBXL12, CCM2,
DCTD, LY6E, SLC2A8, APBB1, FZD2, NUBP2, OLFML3, RTN2, IGFBP2, AKT1S1, ING4, SERPINF1, PRDX6, ADAMTS7, IFI27L2, CORO6, FOXO4, RP11-864I4.1, HAAO, MEIS3, GYPC, SCARF2, LCMT1, HIC1, SVBP,
PKN1, POMGNT2, DRAP1, RP11-434D2.9, EEF1B2, RP11-231P20.6, KLHDC3, POLR2G, FBLN7, ADCY5, RTL5, PLCD1, GTPBP6, ADRA2C, COX7A1, AC009065.1, SLC25A6, GPX7, RPL13A, GAL3ST4, BRAT1, TMEM39B, POLR2E, IMPDH2, UBE2M,
SSBP4, BCORL1, MLF2, RBP1, FMOD, RARRES2, C19orf48P, DNTTIP1, GNL1, SIVA1, SCARA3, EMILIN3, AC012314.1, AC012314.2, AC012314.3, AC012314.4, AC012314.5, AC012314.6, ADGRL1, RPL30, NUDT1, B4GALNT4, SLC2A4RG, HRC, PSMB4,
PDZD11, SIX5, CMTM5, MAGED4B, RBMX2, ABT1, DTX1, STOML2, CSK, NRXN2, GSTM5, EIF1B, WDR5, TMEM119, NUMBL, TMEM204, PEMT, AP2M1, C1QTNF1, CDC42EP1, HACL2, TAF6, CCDC102A, NRSN2, RPL10,
SF3B2, NLGN3, BMP1, DCTN3, YIPF3, B4GALT2, TCF3, NDUFS2, DDAH2, IFITM1, FHOD1, SEC61B, IDH3B, FXYD1, OTUD5, CDPF1, BIN1, MANBAL, RPS15A, SRRM3, RPL28, SERPINB6, SYNGR1, USP11, CCDC97,
TMEM250, PRMT1, CCR10, C1QTNF2, SYDE1, PDLIM2, PACSIN3, AKR7A2, SPDYE17, PDLIM1, NOB1, CCS, NPC2, TOMM22, PCGF2, NENF, NDUFS4, SHMT2, ACVRL1, PEX10, RGMA, MRPL10, BRF2, CD99, ASMTL,
UBXN1, UBTD1, CCDC74B, BANF1, SLC7A8, DAGLA, ANKRD13B, PALM, EXOSC1, BMERB1, HEYL, LIMD2, NFYC, RPS25, SCRN2, THYN1, RAB5C, ADISSP, UBXN6, RNF26, ISOC2, NACA, INKA1, SF3B6, C11orf24,
TOP1MT, POU2AF3, HOXA6, CALB2, SF3A2, PNKD, ISLR, PPP1R14A, HTRA2, XXYLT1, PGAP3, R3HCC1, CACNB3, SNRPA, COL1A1, CD248, MLST8, TUBB6, CAMK1, NDUFV1, MRPL16, GET3, SNRPB, ERGIC3, MZT2B

Transcription factor: THAP11 (THAP domain containing 11)
